Organism: Rattus norvegicus
Source: Rat Genome Database disease ontology annotations
Evidence codes: ISO sequence orthology

Genes annotated directly (1):
- Kcna1 (potassium voltage-gated channel subfamily A member 1): ISO from ClinVar PMID:28492532

Disease: Nocturia
Frequent URINATION at night that interrupts sleep. It is often associated with outflow obstruction, DIABETES MELLITUS, or bladder inflammation (CYSTITIS).
Identifier: DOID:9001653
Synonyms: Nycturia
Parent terms: is a Lower Urinary Tract Symptoms
